Organism: Danio rerio
Source: Alliance of Genome Resources disease annotations
Evidence codes: IEA electronic annotation

Associated genes (3):
- lrp5 (low density lipoprotein receptor-related protein 5): implicated via orthology, IEA based on LRP5 (Hsa)
- mtnr1aa (melatonin receptor 1A a): implicated via orthology, IEA based on Mtnr1a (Mmu)
- mtnr1ab (melatonin receptor 1A b): implicated via orthology, IEA based on Mtnr1a (Mmu)

Disease: idiopathic juvenile osteoporosis
An osteoporosis with no known cause that is characterized by pain in the back and extremities, walking difficulties, multiple fractures, and radiological evidence of osteoporosis.
Identifier: DOID:12559
Synonyms: childhood-onset primary osteoporosis; idiopathic osteoporosis; juvenile osteoporosis; juvenile primary osteoporosis
Parent terms: is a osteoporosis
